Gene list: Bone Resorption
Species: Homo sapiens
Database: Harmonizome dataset CTD Gene-Disease Associations
Description: The process in which specialized cells known as osteoclasts degrade the organic and inorganic portions of bone, and endocytose and transport the degradation products. (Gene Ontology, GO_0045453)
Link: http://ctdbase.org/detail.go?type=disease&acc=MESH:D001862
Set type: disease
Association: gene-disease associations by manual literature curation
Measurement: association by literature curation

Genes (237):
PTHLH, CXCL2, AHR, CYP19A1, BMP7, PTH, TNFRSF11B, ICAM1, IL1B, TGFB1, TNF, VEGFA, CASP3, FAS, MAPK1, IL10, NOS2, CASP9, CCL2, SPP1, TNFSF11, TH, MAPK3, SELE, IFNG,
AKT1, IL6, FOS, EGFR, BCL2, BGLAP, MAPK8, CCND1, VCAM1, RHOA, RAC1, ACP5, BID, MMP9, MAPK14, AGT, NFKBIA, BAG3, PTGS2, MMP2, IL4, AIFM1, ATP1A1, ENC1, CXCL1,
TIMP1, MCM2, FDPS, CAT, FSHB, NGF, BAX, BCL2L1, SOD1, CD36, COL1A1, HRAS, CDKN1A, NFE2L2, STAR, RARA, CYBB, IL1A, CXCL8, CASP8, EDN1, PPARG, MAPK9, RELA, CSF2,
IKBKB, CXCL3, XBP1, NOS3, JUN, ABL1, TP53, HMOX1, CTSD, SERPINH1, PARP1, GSK3B, PRKAA1, CCDC174, NFKB1, FST, CEBPA, SLC26A2, LDLR, HNF4A, CD80, TNFRSF1A, SRC, CRP, EIF2AK3,
TFIP11, HMGB1, CYCS, BMPR2, NPPA, BMP2, TFRC, SERPINE1, TP53INP1, SREBF1, LOX, EGR1, OXTR, JUND, DUSP1, IL2, CASP2, BNIP3, CDH1, RGS2, CASP6, MPO, IGF1, NOX1, SMAD1,
ROCK1, CLK1, PTK2, DDIT3, CHUK, CCL3, GADD45B, GCLM, ANGPTL4, IGF2, NEDD4L, SH3BP4, MBTPS1, IL12B, PSMB5, COL3A1, FN1, ATF3, PPP1R15A, TICAM1, NMNAT1, SOD2, VDR, GSR, REL,
BDNF, MMP13, INS, CXCR4, GPX1, ACYP1, TRIB3, CTSB, SP1, SOX13, PRDX3, ATF4, SNAI1, FKBP4, MTA1, CD14, TF, CD44, CTNNB1, NFKB2, DDIT4, LEP, UCP2, FABP4, EFNA1,
GPAM, RELB, BCL6, TFAM, ATOSA, PECAM1, NFKBIB, PLA2G2A, HK2, CASP7, RHBDF1, CASP1, MANEA, PLAU, TSC22D2, EZR, CDKN1B, NMU, NR3C1, SESN2, RAF1, PER2, SLC30A1, GSTO1, HSPD1,
EIF2B4, CSF1, HSPA5, MT-CO1, PSAT1, THPO, TBK1, CCNB1, PPID, SMTN, JAK1, ENO2, MFN1, FADD, UBE3B, KDM5B, ANXA3, SLC2A1, CAP2, MMP1, CCN2, ALB, CYP11A1, ADORA2A, BTG1,
IL18, IL5, MYOF, SLK, ATP5MC3, BAD, ATF2, TLR4, IRF3, STAT1, CLU, COX17
